# sulfite reductase complex (NADPH)

Organism: Escherichia coli K-12
Source: Gene Ontology annotations
Aspect: cellular component
Evidence codes: IBA biological aspect of ancestor; IDA direct assay; IEA electronic annotation; IPI physical interaction

A multisubunit iron flavoprotein, which in yeast is composed of 2 alpha and 2 beta subunits. Catalyzes the reduction of sulfite to sulfide.

Genes annotated directly (2):
- cysI (sulfite reductase, hemoprotein subunit): part of, IPI PMID:26088143; IDA PMID:8360156; IEA; IBA
- cysJ (sulfite reductase, flavoprotein subunit): part of, IPI PMID:26088143; IDA PMID:8360156

Identifier: GO:0009337
Synonyms: sulphite reductase complex (NADPH)
Parent terms: is a intracellular protein-containing complex; is a catalytic complex
